Transcription factor: KLF11 (KLF transcription factor 11)
Species: Homo sapiens
Database: ChEA3, ARCHS4 co-expression library
Content: the 300 genes whose expression follows the factor's most closely across public RNA-seq samples

Co-expressed genes (300):
SOCS7, SLC22A14, ZMYM1, NFXL1, ANXA2P1, TSPAN5, IDNK, COMMD9, SYCE3, TACR2, CEP57L1P1, ZSCAN9, PLEKHA8, NOL8, CEP57L1, CYFIP2, TMEM220, SND1, DAZL, NLRP9, BRD3OS, NDFIP1, NTHL1, AURKAP1, ADAD1,
ACCSL, OOEP, CDC42EP4, ACTL8, WEE2, VN1R87P, SPATA31C1, DCAF4L2, SLC25A46, NLRP13, RFLNB, GDF9, RBM46, TUBB8P7, NLRP4, TKTL1, KPNA7, OOSP2, TUBB8B, ZNF840P, MTMR3, GDI2, AKT3, EBLN1, TOB2,
BCL2L10, BTF3L4P2, TUBB7P, TRIM77, OR8G5, BTG4, CFAP58, TDRD6, GPR156, DPPA5, DPPA3, VWA7, TUBBP5, REC114, KHDC3L, TDRD10, ZNF254, CNKSR3, HS3ST1, RSRC2, CSRNP1, NCAPD2P1, ZAR1L, KLF4, RNF38,
ZP4, CDAN1, PCDHGB8P, PTPN12, ZP2, FAM220A, BOD1, RNF17, DPPA3P2, TRIM77BP, HNRNPA1P62, NLRP11, PADI6, TUBB8, LUZP4, SPDYC, GNG3, TENT4A, GC, EIF4A3P1, PNLDC1, IGHEP1, TUBB8P10, DUSP1, YPEL2,
DDX4, TUBB8P4, HDGFL1, NAIP, TMED10, RBM48, TUBB8P9, TPRXL, IZUMO1R, OOSP1, TCL1A, MAU2, BMP6, DNMT1, KLF10, FIGLA, USP2, NAA11, CYP2U1, JMY, TOPAZ1, TDRD9, MPC1L, PJA1, USP30,
GPCPD1, ABCC6P1, STK31, PCP4L1, BMP15, TSPY7P, MORC1, HENMT1, HERC5, GCLM, NANOGP1, HEATR4, PER1, PABPN1L, PROSER1, FOSL2, UBE2Q2, ANKRD53, AREL1, GPHA2, SSU72L3, HSF2BP, PILRB, GSE1, ADH1B,
FRMD4B, DEPDC7, RETREG1, DUSP22, ZNF782, DPY19L1, MICAL2, CSAD, SCG5, EXTL3, CBL, ANHX, DMRT1, NME1, EMILIN2, BEND4, MAFB, MAGEB16, PAIP1, HNRNPA1P8, NLRP5, ALKBH5, SH3BP2, CMIP, CCNY,
SH3BP5, ANO6, METTL21EP, ZNF431, GEMIN5, TUBB8P8, KDM1B, NCOR1, SUPT20HL2, ZC2HC1B, SOHLH2, USP12, LINC01347, ZAR1, STAG3, SRRM4, FAM13A, JUND, KDM7A, H1-1, TBC1D1, MPEG1, ZP3, LDHB, PPT2-EGFL8,
OTUD4, CCDC27, HORMAD1, SATB2, COXFA4, TRIM42, R3HCC1L, ATXN1L, DDX43, PDK4, GYG1, PAK5, XKR7, RNF10, SOS1, TECTA, DMRTB1, EPB41L5, CCDC117, ACSF3, MKRN6P, TPI1, GCG, FAM228A, ADA2,
TSPYL6, MCL1, FOSB, CCNB3, YPEL5, MYZAP, MYLIP, PDE8B, PLGLB1, RBMXL2, TUBB8P6, ZFP36, ASIC3, SNRPD2, TMEM81, PKD1L3, TDRD1, AQP7, GNA14, WAPL, PEX5, PRMT1, CD302, CTSS, TMEM176A,
AOC3, GAB2, GNA13, TSPY6P, TMEM176B, NFIL3, SESTD1, PPP1R13B, ELAPOR1, DYRK1A, RIIAD1, NDUFS5, ZBTB33, AKIRIN2, R3HDML, GTF2A1L, FBXW11, H1-8, AOX1, TPTE, STX11, MRPL51, ARMC2, MTF1, DCDC2,
BACH1, RPL23AP68, GCH1, ZNF723, RGPD6, ZNRF2, CFC1, PHB1, AURKC, DUSP3, TEX15, ACSL1, SAXO1, CYBB, N4BP1, MSRA, FCN1, EGLN2, GPD1, OR1N1, CLMN, MKRN1, ECM2, GLYAT, CPEB2
